Organism: Homo sapiens
Source: Harmonizome dataset GO Biological Process Annotations 2023
Set type: biological process
Association: gene-biological process associations from curated gene annotations
Measurement: association by literature curation

Genes (11):
ABCA3, ABCA7, ABCB4, APOA1, APOE, CDC50A, CETP, PRAP1, PRELID1, TRIAP1, TSPO

Gene list: positive regulation of phospholipid transport
Any process that activates or increases the frequency, rate or extent of phospholipid transport. (Gene Ontology, GO_2001140)
Link: http://amigo.geneontology.org/amigo/term/GO_2001140
